Temporomandibular Joint Disorders
Homo sapiens, Enrichr library DisGeNET

Set type: genes associated with a disease
Resource: https://www.disgenet.org

Genes (24):
- ADRB2 (adrenoceptor beta 2)
- ANKH (ANKH inorganic pyrophosphate transport regulator)
- BAHCC1 (BAH domain and coiled-coil containing 1)
- BTF3P11 (basic transcription factor 3 pseudogene 11)
- CAPN3 (calpain 3)
- CCL2 (C-C motif chemokine ligand 2)
- CCL5 (C-C motif chemokine ligand 5)
- CMYA5 (cardiomyopathy associated 5)
- COMT (catechol-O-methyltransferase)
- CXCL8 (C-X-C motif chemokine ligand 8)
- DMD (dystrophin)
- ENPP1 (ectonucleotide pyrophosphatase/phosphodiesterase 1)
- ESR1 (estrogen receptor 1)
- HTR2A (5-hydroxytryptamine receptor 2A)
- IL11 (interleukin 11)
- IL1RN (interleukin 1 receptor antagonist)
- IL6 (interleukin 6)
- ITGAL (integrin subunit alpha L)
- PITX2 (paired like homeodomain 2)
- TGFB1 (transforming growth factor beta 1)
- TNFRSF11A (TNF receptor superfamily member 11a)
- TNFRSF11B (TNF receptor superfamily member 11b)
- TTN (titin)
- TXNRD2 (thioredoxin reductase 2)
